Gene set: PMC4335056-pone.0116726.s005.xlsx-X-ChIP NOT TX100 QE-GENE Official Symbol NR4A2
Species: Homo sapiens
Database: Enrichr library Rummagene transcription factors
Study: PMC4335056
Set type: gene sets mined from supplementary tables of open-access papers
Resource: https://rummagene.com/

Genes (259):
LYRM2, RCC2, DDX28, UQCRFS1P1, MRPS22, PARS2, CPOX, VSIG8, HIBCH, PDSS1, NDUFA6, GTPBP8, DHTKD1, MTRF1, PRORP, DBT, NIPSNAP1, MTERF1, FAHD2A, MRPS25, MRPL12, MRPL28, PDK3, HSCB, CSTA,
SELENBP1, RCC1L, MRPL37, MRPL23, CCDC51, ATP5PD, ACADVL, RPUSD3, NDUFS2, NDUFA12, MRPS35, QTRT1, ATP5F1D, GCAT, ISCA1, MRPL44, NT5DC2, ADPRS, FH, SEC63, IDH2, HINT2, PSMB1, DGLUCY, MRPL21,
LYPLA1, ALDH4A1, TUFM, CSRP2, TXN, GPT2, MRPS15, PDHB, GTPBP3, MRPL9, FLAD1, TRMU, NAXE, ALDH2, LYPLAL1, RTN4IP1, GATC, IDE, GTPBP10, CRYZ, ACOT1, MRPL43, GRPEL2, MRPL38, NDUFS3,
LTF, ECI1, NLN, ACAD10, ACOT9, QTRT2, TIMM44, FASTKD2, GLDC, MRPL19, NME4, COQ8A, MRPL10, FAHD2B, NOA1, L2HGDH, PPA2, MPST, NT5DC3, MRPL55, TACO1, MRPL53, PCCA, MRPL14, LAP3,
METTL15P1, ABHD11, NDUFB5, MRPL11, UQCRFS1, MRPL15, TOP3A, DTD1, FASTKD5, COQ5, NDUFV1, TST, NDUFS7, TEFM, DNLZ, NDUFA13, MRPL1, SDHAF3, MRPS23, LYRM4, KYAT3, GRPEL1, NDUFB10, MTHFS, CDK5RAP1,
NIPSNAP3B, TFB2M, PCK2, CHCHD2, GATB, SPR, BCKDHA, PREPL, NIPSNAP3A, MTERF4, HADHB, ALDH9A1, RPS10, CHCHD2P9, ACAD9, MRPL49, ABAT, PUS1, MRPS14, LRRC15, UQCRC1, OGDH, MRPL48, COQ6, NDUFB8,
MRRF, NDUFV3, OAT, MRPL58, MRPS27, HMGA1, CPT2, GUF1, ACADM, LYRM7, ABHD10, CENPV, MRPS34, POLG2, BCAT2, MRPL47, DHX30, MRPS17, MRPS28, MRPL13, NDUFAF4, MACROD1, MTIF2, NME6, GADD45GIP1,
MRPL24, C1QBP, MRPL41, ACOT2, SNRPE, FASTKD3, MRPL27, MRPL39, MRPS12, DAP3, GRSF1, TMLHE, METTL15, DCXR, MTHFD2, SUCLG2, MT-CO2, PRDX5, FUS, HINT1, TBCB, YBEY, MMUT, MRPL18, TRNT1,
TRMT10C, MTFMT, MRM3, MRPS6, LYZ, MARS2, ALDH1B1, MRPL17, MRPL40, KGD4, MRPS10, HAGH, COX4I1, ABCB10, CORO7, DMAC2L, EARS2, PDSS2, MRPS11, RBFA, PDK2, CLU, CARS2, MRPS2, FARS2,
MRPL4, ALDH7A1, NDUFA9, MRPL22, COQ8B, ACOT13, MRPS21, PYCR1, ATPAF2, MRPL45, ETFB, NDUFAF3, CLYBL, MTG1, IDH3G, PTGR3, DLAT, ALDH6A1, HMGCL, CBR4, AK3, AASS, FECH, COX5A, SOD2,
PCMT1, MRPS16, PPTC7, ATPAF1, CTSD, TIMM13, AFG3L2, NDUFS8, COX5B
